Set: BLOOD MODULE 1 4 UNDETERMINED
Species: Homo sapiens
Database: SignatureDB (Staudt laboratory)

Genes (103):
ADNP2, ARIH2, ARMC8, ARPC5L, ATF4, BTG3, KANSL2, OSER1, CCDC59, CCNL1, CD83, CDCA4, CREM, CSNK1E, CUL1, CYLD, DBF4, DKFZP586I1420, DNAJB6, DNTTIP2, DUSP5, DUSP8, DYNLL2, EIF1, EIF5, EPC1, ETNK1, EZR, UBALD2, FASTKD5, G3BP2, GNL1, POLR2M, GRPEL1, H3-3B, HAUS3, HNRNPC, HNRNPH3, HSPA13, HSPA14, IDI1, IDS, ILF3, JMY, JOSD1, JUND, KBTBD2, KLHL15, KLHL7, LOC100287628, LOC100507217, LOC388796, MAFF, MAFK, N4BP2L1, NAP1L5, NR4A2, PCIF1, PDE4B, PDE4D, PELI1, PER1, PIGA, PPP1R16B, PTP4A1, PTS, PURB, RAD23B, RBBP6, RBM38, RBM39, RC3H2, RGS1, RNASEH1, RNF10, RNF139, RNMT, SBDS, SC5D, SF3A1, SIK1, SKP1, SLC25A33, SNRPA1, SON, STK17B, STRAP, SUB1, TFRC, TIMM23B, TIPARP, TLE1, TNFAIP3, TSPYL2, TWF1, VTI1A, WIPF1, ZFAND2A, ZMYM2, ZMYM5, ZBTB21, ZNF331, ZNF394
